# KIN-8194

Organism: Homo sapiens
Source: Probes & Drugs

Targets (5):
- BTK (Bruton tyrosine kinase): biochemical pActivity 9.04
- KDR (kinase insert domain receptor): biochemical pActivity 5.27
- LCK (LCK proto-oncogene, Src family tyrosine kinase): biochemical pActivity 7.4
- SRC (SRC proto-oncogene, non-receptor tyrosine kinase): biochemical pActivity 7.46
- TEK (TEK receptor tyrosine kinase): biochemical pActivity 6.12
